Organism: Homo sapiens
Source: Harmonizome dataset Pathway Commons Protein-Protein Interactions
Set type: interacting protein
Association: protein-protein associations from low-throughput or high-throughput protein-protein interaction data
Measurement: association by data aggregation

Genes (136):
ABI1, ABL1, ABL2, ANGPT1, ANGPT2, ANGPT4, AR, ATM, ATR, AURKA, AURKB, BCAR1, BCR, BLK, CAMK2A, CAMK2B, CAMK2D, CAMKK2, CDK1, CDK12, CDK2, CDK3, CDK5, CDK7, CDK9,
CRMP1, CSF2RB, CSK, CSNK1A1, CSNK1A1L, CSNK1D, CSNK1E, CSNK1G1, CSNK1G2, CSNK1G3, DOK1, DPYSL2, DPYSL3, DPYSL4, DPYSL5, EGFR, EPHA2, EPHA5, EPHA7, EPHB1, EPHB2, EPHB3, EPHB4, EZR, FER,
FGR, FKBP4, FKBP5, FYN, GAB1, HCK, HSH2D, HSP90AA1, HSP90AB1, HSPA4, IGF1R, IL4R, INSR, IRS1, IRS2, JAK1, JAK2, JAK3, KDR, KIT, LIMK1, LYN, MAP3K11, MAP3K2, MAP4K2,
MAPK1, MAPK14, MAPK15, MAPK3, MDFI, MELK, MET, MTOR, NEDD4, NEK9, NLK, NRP1, NSF, PAK1, PAK2, PAK3, PAK4, PDE4DIP, PHKG2, PIK3C2A, PIK3CA, PIK3R1, PLK1, PLXNA1, POT1,
PPID, PRKAA1, PRKCG, PRKDC, PSMD13, PTGES3, PTK2, PTK2B, RASA1, RASA3, ROCK2, RPS6KA1, RPS6KA3, RPS6KA4, RPS6KA6, RRAS, SEMA3A, SGK1, SLK, SRC, STAT3, STK16, TBK1, TEC, TEK,
TERF1, TNK1, TRIM28, TYK2, UBC, ULK3, VEGFA, WEE1, YES1, ZNF746, ZNF775

Gene list: FES
FES proto-oncogene, tyrosine kinase. This gene encodes the human cellular counterpart of a feline sarcoma retrovirus protein with transforming capabilities. The gene product has tyrosine-specific protein kinase activity and that activity is required for maintenance of cellular transformation. Its chromosomal location has linked it to a specific translocation event identified in patients with acute promyelocytic leukemia but it is also involved in normal hematopoiesis as well as growth factor and cytokine receptor signaling. Alternative splicing results in multiple variants encoding different isoforms.[provided by RefSeq, Jan 2009] (NCBI Entrez Gene Database, 2242)
Link: http://www.ncbi.nlm.nih.gov/gene/2242
